SRY 25088423 ChIP-ChIP EMBRYONIC GONADS Mouse
Mus musculus, Enrichr library ChEA 2022

Study: PMID:25088423
Set type: target genes near binding peaks of a transcription factor in ChIP experiments
Resource: https://maayanlab.cloud/chea3/

Genes (2614):
Tsfm, Lgals7, Matn2, Gk2, Mybphl, Capza2, Sstr1, Zfp69, Twist2, Inpp5a, Trim39, Best3, St3gal2, Espn, Myl12b, Enpp7, Cela3b, Polr2d, Shisa4, Chga, Lyrm7, Extl1, Uchl3, Trpc4ap, Pisd,
Wbp1, Fastk, Prkab1, Slc12a5, Drap1, Kdm6a, Mnx1, Cdt1, Podxl2, Eif4h, Stoml3, Samd8, Mlx, Sfpq, Gdf6, Adamts20, Frs3, Pnpla2, Exosc9, Ndrg4, Myf5, Anxa4, Zc3h4, Slc25a15, Lpar2,
Kctd2, Nyx, Arhgap1, Chrna3, Atp4a, Atp2a3, Unc50, Rai1, Mt4, Ip6k3, Cops6, Dbn1, Hsd17b1, Npas4, Dmbx1, Wdr12, Tap1, Mob2, Cd47, Slc13a5, Fgr, Dnase1l2, Tfb1m, Tnnt1, Prr3,
Tbx18, Ube4b, Prepl, Sall3, Gal3st4, Tpsb2, Slc24a1, Vps52, Scn1b, Gpr3, Znhit1, Med30, Bud13, Ecm1, Crtam, Cyp27a1, Ptcd1, Nfasc, Kctd6, Psmd2, Wdhd1, Ncaph2, Mrgprf, Unc119, B3gnt8,
Ncf1, Col5a1, Klhdc8b, Phpt1, Zc3h10, Snai3, Slc33a2, Rnd1, Spred1, Sh3bgr, Ehbp1l1, Ets2, Rac3, Scx, Prss41, Cacng4, Cycs, Tmem141, Sumo3, Ell, Plec, Rab4b, Lin52, Rgs9, Ypel1,
Pum1, Egln2, Gnb3, Cpt1b, Clstn1, Tcap, Cldn7, Pawr, Hnf4a, Gpr142, Crygd, Slc39a5, Prph, Golga4, Klk7, Tbx6, Rapsn, Slc36a3, N4bp3, Rela, Rhbdf2, Arhgap25, Comp, Cyp26b1, Nhlrc1,
Hic2, Cdc14b, Man2c1, Sox6, Cnpy4, Ccdc137, Ucp1, Ndrg2, Srcin1, Kif1c, Wif1, Pnoc, Eef1a1, Klf17, Dus3l, Stoml1, Serpinb9, Crip1, Gdf1, Rasgrp2, Mxd3, Tmcc2, Neto1, Socs7, Lyplal1,
Nrcam, Lhx5, Kcnd1, Nkx2-3, Oprm1, Grk1, Ltb, Dhx58, Kcnn2, Mapkapk5, Gja4, Adcy7, Klk8, Itpr2, Baiap2l1, Neurl4, Rbbp6, Kremen2, Ly6e, Slc50a1, Fbxw5, Ppara, Pigf, Rreb1, Acly,
Rhoq, Pde6g, Fyttd1, Mast2, Hspa5, Sh3bp1, Il9r, Podn, Gsk3b, Wwc2, Mdk, Mapk12, Chst10, Tmem218, Sebox, Scn4a, Cimap1d, Zbtb7a, Scrt1, Hrk, Rwdd2a, Hmgcs1, Sost, Zfp14, Insig1,
Nr2c2ap, Rab3il1, Npas3, Usp7, Alg13, Bcas3, Kndc1, Il15, Aplf, Gjb4, Zfyve19, Epha4, Mycn, Rnase4, Gtse1, Dusp23, Podnl1, Kcnk4, Tacc2, Cxxc4, Mmp25, Gmppb, Ccdc93, Fblim1, Rpgrip1l,
Fdps, Vps37a, Rpl7a, Ncapg2, Dnajb9, Rasd1, Tmem25, Saa1, Tmeff2, Glmn, Dtx3, Gxylt1, Nefm, Mus81, Sorbs3, Cox5b, Wwp2, Pja1, Prickle3, Lsm14b, Plcd3, Prcp, Serpine1, Guca2a, Gdnf,
Sox8, Klk10, Dazl, Celf3, Gng3, Synj2, Lrig3, Ptgir, Tas1r3, Lrrc2, Ppp1r1a, Alox15, Sart1, Cdc73, Zmynd10, Casq1, Fam193b, Yipf4, Gas6, Lrrc8a, Slc39a3, Adra2a, Icam1, Hoxc10, Aire,
Snx4, Snd1, Camk2g, Alg9, Dpysl3, Tnfaip1, Barx2, Antxr2, Mios, Ranbp3, Ntn5, Yif1b, Foxi1, Rhbdl1, Tapbp, Tfap2c, Cdk9, Tigd3, Mllt1, Ppp3cc, Gnai3, Fbl, Med18, Usp18, Ramp1,
Wdfy3, Krabd3, Aff4, Galnt12, Rtn4, Rnf31, Thoc5, Spdef, Sgcd, Cyba, Chd9, Spats2, Phb2, Ppm1j, Gdap1l1, Atp6v0b, Ppp2r2c, Slc39a7, Rab10, Wnt7b, Gbx1, Grin2d, Adamts12, Dpp6, Cfap184,
Krit1, Slurp1, Lrrc20, S100a14, Rpl27, Myo18a, Dnajc14, Ptprb, Upk1a, Samd10, Tmem175, Rnaseh2a, Tmem205, Irf4, Plin4, Rala, Atp2a1, Grik5, Lrfn4, Ppp1r13l, Gpr83, Ubxn8, Rbks, Ebf2, Marveld3,
Lrp5, Lmx1b, Dctn2, Rhog, Slc25a26, Otub2, Pcnt, Ubqln4, Myom1, Ltb4r2, Tmem39a, Zranb2, Gga1, Naga, Eci1, Sun5, Gsto1, Poli, Fbll1, Cadm4, Lrrfip1, Nipa1, S1pr2, Ddx39b, Nme3,
Tcp11l2, Gbp6, Cox7c, Vps33b, Srm, Khdrbs1, Cox7a2, Tubb2a, Txndc9, Rcor1, Syncrip, Rbms3, Kcnn1, Snx12, Cops7a, Fes, Slc35f4, Rnf126, Spryd4, Txnrd2, Kptn, Cpsf4l, Adamts16, Npy5r, Wnt7a,
Kifc2, Ppp2r5b, Gar1, Tor1a, Xab2, Rnpepl1, Pfn3, Veph1, Cd83, Tssc4, Nuak1, Aldh3b1, Jph3, Nfic, Camk2d, Tbcb, Rnf152, Kcnh2, Card14, Cnga3, Igfl3, Snapc4, Dmtf1, Bmp7, Pcolce,
Bcl2l13, Ngfr, Fut9, Cpxm1, Opalin, Senp8, Sox11, Tnip2, Pnmt, Chkb, Dusp4, Drd3, Trmu, Mrpl53, Slc7a10, Inha, Yipf2, Wbp4, Capn9, Bdkrb1, Nfil3, Pde4a, Slc2a1, Tapbpl, Ndufs7,
Frmd6, Pde4dip, Nr2e3, Cnpy2, Edem2, Cd320, Mettl4, Myo7a, Trim65, Cacnb3, Trem1, Rfx1, Spg21, Klf10, Fads2, Pxn, Spib, Tbx3, Krt71, Slbp, C1ql4, Pycr1, Nphs1, Tifa, Vsig2,
Madd, Unc5a, Map3k2, Neil1, Tacr1, Klrg2, Ipo5, Egr4, Bach2, Lrtm2, Hspb7, Fgf9, Arf3, Rsph6a, Serpini1, Ttpal, Hs3st6, Ctdp1, Agfg2, Plekha6, Pomp, Ptpn1, Rnpep, Hoxd12, Ttc36,
Hs2st1, Khk, Galnt14, Tnp2, Commd9, Nckipsd, Spag16, Pgp, Pgpep1, Clock, Adam2, Grhpr, Dysf, Dph1, Tspan3, Uaca, Artn, Acaa2, Pigh, Ift172, Cd2bp2, Scarf1, Lrrc1, Camk1g, Prodh2, Gpr146,
Chchd2, Tuba8, Wdr74, Sun1, Tmem119, Jak3, Myo19, Caln1, Triobp, Scrib, Uap1l1, Clec18a, Hoxa10, Egfr, Syap1, Il17c, Mrgpre, Ercc8, Zfp36l2, Spsb3, Timp3, Trim29, Ednrb, Nrtn, Rmi1,
Myh7, Slc7a5, Slc38a11, Net1, Rai14, Gpr101, Sec14l3, Cmtm3, Ercc2, Vegfc, Sowahd, Gpr156, Bod1, Slc48a1, Hsd3b7, Map3k1, Zbtb5, Gpx4, Cldn25, Mex3d, Dio3, B3galt4, Qrich2, Ilf3, Efna5,
Ppp1r14b, Stk11, Gsdma, Ankrd12, Pde1c, Prkx, Evl, Nherf2, Ache, Fam53a, Slc17a9, Hdac11, Bicc1, Clptm1l, Gdf5, Ncor2, Gde1, Cldn11, Trim6, Mthfr, Slc5a9, Trappc8, Tbc1d15, Tnfsf14, Dgcr6,
Abhd14b, Sncaip, Acap1, Prkcb, Srrm4, Mettl8, C1qtnf1, Lrrc9, Glrb, Tmbim1, Dner, Mex3a, Icam5, Aifm2, Thap3, Il18r1, Arap1, Foxf2, Trpa1, Sdccag8, Cyth1, Rnf207, Pdrg1, Mogs, Yeats4,
Slc39a11, Lcn9, Icam4, Mcoln2, Nlgn2, Cerk, Pax7, Sez6l2, Evpl, Fmn1, Satb1, Unc119b, Tbx4, Lgr5, Cdh11, Tarbp2, Cops7b, Fez2, Myd88, Slco3a1, B3gnt7, Mapk13, Tspo, Hnrnpl, Etv2,
Micall2, Zmynd12, Nrg3, Ihh, B3gat3, Ski, Apbb1ip, Gsx1, Coil, Bbs1, Art5, Elavl4, Rbm34, Ino80b, Gnao1, Gjb5, Lime1, Tep1, Adcyap1r1, Serpinb5, Tmem102, Aatk, Fcgr2b, Snx6, Ccdc102a,
Slc25a23, Acss3, Gpr158, Scnn1a, Shh, Cacna1c, Leprot, Slc5a5, Trim69, Cyb5d2, Plcb1, Abca7, Midn, Atm, Zhx2, Ring1, Zbtb39, Myod1, St8sia2, Tef, Tmem97, Elof1, Mgat4b, Eya3, Pign,
Polr1e, Impa1, P2ry6, Slc35b1, Dnpep, Trpc4, Brd2, Nfkbil1, Slc44a3, C1ql2, Rgs6, Psmb10, Fyco1, Def6, Tor2a, Col4a4, Txlng, Myl10, Lpar1, Sec22c, Thoc6, Hnrnpa1, Gcgr, Snx20, Krt19,
Eps8l2, Uba5, Dusp2, Lcn2, Cux2, Fam131a, Plxna3, Pop7, Irs1, Hdc, Sema6b, Fn3k, Rab30, Lrfn5, Stt3a, Kif6, Gnaz, Dohh, Dtnbp1, Cnpy3, Hrh1, Arcn1, Pitx3, Tmub1, Pfn4,
Rps11, Trappc3, Slc18a2, Hoxb2, Khnyn, Inmt, Chrnd, Tmco6, Cdsn, Sh3rf2, Pfkl, Anxa5, Ntf3, Cox4i2, Kdm2b, Vps16, Ldha, Parvg, Gstm4, Nrarp, Msln, Osm, Aifm3, Ube2m, Pitx2,
Bcl11a, Gpr132, Srxn1, Spon2, Sidt1, Raly, Trip10, Mfap2, Wdr59, Col1a1, Ambra1, Cmklr1, Plxdc1, Folh1, Rffl, Dock3, Lep, Slc6a8, Sfn, Emp3, Pank1, Asb6, Plcd1, Fgf2, Cct7,
Itih3, Acsbg2, Gad2, Gzmm, F2, Psrc1, Ino80c, Ank1, Hdac5, Abcf2, Rnf144b, Mmaa, Mrto4, Abtb1, Dpp10, Il25, Rnf128, Dcxr, Psmc4, Sult4a1, Dgkq, Eif1ad, Cd248, Cldn18, Xtbd1,
Tmem154, Rab11fip5, Mrpl33, Atp2b4, Tsen2, Cuedc2, Cldn10, Upk3a, Pcbd1, Fzd8, Clic3, Riiad1, Rcn2, Mapk4, Slco4a1, Bmp2, Kdm6b, Syt3, Morn2, Slc25a10, Rin1, Slc41a3, Per1, Ano5, Spryd3,
Ptprg, Lag3, Spint1, Pcbp4, Vtn, Kctd9, Gna11, Slc6a1, Gfra2, Sirpa, Cyp2s1, Slc28a3, Npc1l1, Xk, Nup153, Smarca2, Psme1, Mapt, C2cd2l, Ceacam19, Sobp, Mmp11, Hoxc5, Brap, Ascl2,
Capn1, Cartpt, Eps15l1, Sdhb, Dpep1, Fen1, Efs, Ryr1, Unc5d, Fndc3a, Zmiz2, Rpl35, Bnip1, Dhrs7, Gpr119, Syt16, Ermap, Rpl28, Atpaf2, Lypd3, Plscr3, Kif17, Slc5a6, Egfl7, Ntn3,
Rims3, Dmkn, Ckm, Gbf1, Vax1, Slc34a3, Nipsnap3b, Swi5, Ergic2, Lyrm1, Bola3, Glra3, Gpr20, Fsd1l, Pnma3, Dhh, Hhatl, Coq9, Ctsl, St8sia4, Adamts15, Pstpip2, Bcam, Psmc6, Dnajc1,
Tpm1, Lat, Lrrc3, Rab28, Stard3, Bsg, Dll4, Usp27x, Zfand2b, Rmnd5a, Sprn, Ankrd28, Timp2, S100a5, Dexi, Lcn10, Bhlhe41, Grpel1, Zar1, Cttn, Cebpa, Hes2, Pafah1b3, Vangl2, Cimap1c,
Oas3, Paqr9, Bambi, Dmpk, Dnaja1, Slc14a1, Prom2, Pitpna, Hrh4, Il21r, Surf4, Trex1, B3galnt2, Nap1l4, Shisa6, Nr3c1, Chuk, Mbnl3, Ube2d3, Wtip, Mixl1, Fgf11, Arsa, Cend1, Ccdc38,
Glt6d1, Arhgef25, Mecom, Sft2d1, Slc22a14, Fut1, Avil, Wnt2b, Tnfrsf12a, Tssk3, Syf2, Cep70, Kcnd3, Pdx1, Fscn1, Trpv3, Pygl, Cacna2d4, Trafd1, Stmn1, Dbh, Hint1, Golt1a, Prkch, Plk1,
Slc30a9, Lta, Nhlh1, Akap3, Mras, Mta2, Ywhag, Setd5, Nr2f2, Phox2a, Arnt2, Agxt, Sync, Edil3, Ptp4a3, Gpr150, Cd276, Asxl1, Rnf208, C5ar1, Hoxb1, Cd5, Rrs1, Sgk1, Sema3b,
Ttc16, Nf1, Bpifb4, Agap3, Vti1b, Cyfip2, Pigz, Foxo3, Crybb1, Plag1, Capn7, Lta4h, Atp8b3, Il20ra, Pa2g4, Zbtb22, Erlin2, Tppp3, Ubxn6, Invs, Sphk2, Rhoc, Lamp2, Gstm1, Slc16a3,
Olig2, Rgmb, Atp6v0a2, Zbtb7b, Chrm4, Cbx8, Nfib, Heyl, Jund, Sdc1, Abl1, Gpr137b, Pate2, Cav2, Mybbp1a, Prkag2, Ddb2, Mrpl55, Sh3bgrl3, Izumo1, Dhx9, Ascc1, Bgn, Pkn3, Cep57l1,
Decr2, Sik2, Adh5, Cpne3, Ctdsp2, Galnt13, Dtx4, Ap3b2, Col6a2, Kcnj6, Aqp7, Ak4, Tmem88, Nphp4, Acsf3, Aqp11, Polr2b, Adam11, Zyg11b, Cuta, Cela1, Rprm, Clec4f, Tspan32, Col27a1,
Crkl, Uchl5, Kcnn4, Slco2a1, Terf1, Scube2, Rab9b, Cyb561, Irx1, Dhx30, Ttc22, Wac, Zdhhc9, Tnfrsf25, Chid1, Serbp1, Amigo3, Mybpc3, Limch1, Msn, Glt8d2, Foxl1, Ptpn18, Sdk2, Il12b,
Grid1, Hes7, Wdr4, Npr2, Foxn4, Strn, Gal, Crybb3, Thop1, Ripk2, Unc5cl, Rap1gds1, Clcnkb, Tmem179b, Dusp6, Irx5, Lmtk3, Tsc22d3, Cel, Terf2ip, Dync1li2, Pigq, Rbpjl, Gfpt2, Spock2,
Rph3a, Rpl34, Taar5, Amfr, Unkl, Tpsg1, Sec63, Rpl3l, Apoc2, Slc2a6, Mospd1, Fam53c, Rce1, Galt, Smad4, Pcbp3, Mef2a, Rfwd3, Os9, Celsr2, Krtap16-1, Gfap, Il15ra, Prss12, Stbd1,
Kcna1, Trpm4, Mmp28, Tmem135, Yrdc, Nucb1, Svep1, Pacsin1, Ifrd2, Tpra1, Herc4, Rasa2, Tomm7, Rab25, Cic, Haus7, Acsbg1, Sema3f, Hey2, Prss27, Mrpl12, Ephb4, Nedd9, Prkag1, Rcan2,
Sfrp5, Cdk5r1, Olr1, Rps6ka3, Gna14, Xkr4, Prtn3, Lims1, Vtcn1, Tns4, Ar, Necab2, Hook2, Reck, Csk, Ltbr, Sh2b2, Tcf3, Sfrp4, Mavs, Atp6v0d1, Fgf20, Ptprcap, Rasgrp1, Cebpe,
Surf2, Zdhhc2, Tnni2, Il34, Dazap2, Arg2, Gpbar1, Lypla2, Pou4f2, Slc37a3, Kcnj2, Morc4, Lpin1, Myo1d, Ctdspl, Tomm34, Endog, Ccdc141, Hus1, Samd14, Klk11, Avp, Hoxc6, Cpne7, Maml3,
Asb8, Tmem54, Rpa3, Pcmtd2, Psen2, Cnih4, Kif5a, Pax8, Plcg1, B4galt2, Cln3, Golm1, Nckap5, Parvb, Il11, Tjp3, Elane, Rnf166, Mettl17, Mtdh, Tbx10, Isg20, Atmin, Kcnh6, Slc10a5,
Mier3, Aqp8, Strn3, Crlf1, Fbn2, Cldn4, Cacnb1, Hivep2, Stag3, Gapdh, Acy3, Foxd2, Bcl7a, Hvcn1, Safb2, Fetub, Aktip, Wfdc13, Cbln2, Gzf1, Vdr, Plin5, Tbc1d14, Tmem161b, Acox2,
Rdh8, Ddr2, Eif4ebp3, Crocc, Itih1, Rccd1, Gcdh, Nlgn1, Sorcs1, Amdhd2, Mrps9, Lemd2, Csdc2, Ccdc9, Thoc3, Slc7a8, Cry1, Pnrc2, Chrd, Hormad1, Tcerg1l, Wdr13, Slc38a8, Ssbp3, Fbxo44,
Muc6, Rcan3, Mrpl17, Dnm3, Cdh3, Cldn12, Dscam, Krt75, Rsph9, Adamts2, Pitpnb, Drp2, Git1, Cmtm4, Snrnp70, Adamts5, Trpm3, Ino80, Psd2, Acer2, Rab31, Cst7, Mta3, Nkrf, Hoxd10,
Plp2, Slc16a11, Odf2, Abca3, Cdca7l, Mmp14, Agt, Ndufa9, Fhdc1, Fst, Asxl2, Tmem127, Ctsf, Nmur1, Gabrd, Tnf, Ccnt1, Apoe, Capg, Lenep, Llgl2, Aanat, Mgll, Gpc4, Abcb11,
Mal, Marcks, Slc39a10, Dok3, Gabrp, Actbl2, Lama1, Clec11a, Eng, Tusc1, Rbms1, Npb, Mea1, Krtap4-7, Tfdp1, Tcf15, Pigu, Zc3h8, Mapk8ip1, Rnf123, Card10, Josd2, Btg3, Dusp12, Snx1,
Rbp1, Smg1, Nme4, Clu, Fgfr4, Wee1, Lcn12, Gdi2, Cryaa, Api5, Glyr1, Inhbe, Crk, Hapln3, Vav2, Iqcc, Cux1, Nxph4, Hspb8, Sema4a, Krt15, Sh3pxd2b, Cdh15, Ctr9, Klhl26,
Gpr68, Shisa5, Hhat, Gpx6, Syt7, Ppil4, Adap2, Pi4k2a, Ceacam16, Mettl16, Cdk18, Abhd4, Slc5a3, Prr5, Sec14l4, Kcnmb1, Mlxipl, Fxyd5, Gfra3, Rab20, Il7, Figla, Csrnp2, Nudt1, Cyp1b1,
Esyt1, Pdpn, Fgd2, Mtrf1l, Krtap4-16, Wnt6, Wnt5a, Cdk14, Ccnd2, Narf, Krt2, Bnip3, Dhcr24, Fam20b, Tm7sf2, Tas1r1, Stxbp6, Pde4c, Serf2, Sct, Baz2b, Acot12, Tmem134, Acta1, Dio1,
Tmem120b, Zbtb9, Snapc2, Asb16, Gtpbp3, Ctxn1, Dot1l, Nr1d2, Vps33a, Steap3, Ptms, Dppa3, Atp11c, Tmem100, Mettl15, Rsad2, Jmjd8, Ube2c, L1cam, Hamp, Cripto, Abi2, Tpcn1, Fbn1, Cstb,
Hoxb13, Adcy5, Idh2, Plekhg5, Wipi1, Rgs7, Ankle1, Cercam, Lipa, Slc35d1, Jrk, Prkcd, Pip4k2c, Erp29, Fbxl14, Chaf1b, Sel1l3, Rpl12, Mmd2, Cdk12, Myh10, Slc2a8, Actr3, Pip5kl1, Ret,
Purb, Zdhhc8, Zfp37, Cd151, Syt2, Trim14, Leng9, Srgn, Krtap9-1, Far2, Zfp82, Oas2, SIGLEC5, Gcnt2, Bin1, Nfam1, Tex2, Eno2, Smg7, Efemp2, Rabif, Susd2, Ccdc71, Fn1, Pole2,
Ambp, Kcp, Pcif1, Cdk5rap3, Cacng1, Smarcal1, Eif2ak2, Nos3, Galr3, Dpm3, Ufsp1, Etnk2, Dennd2d, Thbd, Nfatc2, Kcna3, Tmem59l, Dlgap3, Nkx6-1, Atp8a1, Nfatc1, Gale, Apoc4, Gad1, Agpat1,
Eif2s1, Cpsf2, Grik4, Ggt6, Zcwpw1, Col11a2, Alk, St6galnac2, Gdf15, Hal, S100a6, Ubn1, Chrnb1, Unc13a, Sntg2, Cfi, Wdr26, Pfdn5, Atg14, Ell3, Pcdh7, Pcyt2, Paqr4, Igsf3, Jph4,
Txndc5, Rbp7, Il10rb, Lgi4, Tomm40, Hes6, Ppp1r10, Ace, Slc25a14, Kcnd2, Arc, Nol3, Ctsb, Igfals, Krt7, Csnk2a2, Rab40c, St8sia6, Onecut1, Prom1, Alad, Oca2, Glp1r, Hsd11b2, Sftpc, Tnfsf11,
Amn, Rln1, Faf1, Fbp1, Rab43, Limk1, Ldoc1, Ube2s, Mrpl37, Klk9, Aipl1, Krt73, Dync1li1, Kiss1r, Dusp9, Endou, Pigs, Zscan22, Cmtm5, Ctsk, Aldoc, Ttc39b, Hacl1, Slc13a3, Igsf21,
Rrm1, Sec11a, Sox12, Chrng, Brsk2, Adora3, Rpl13a, Foxn1, Atn1, Ormdl2, Tmsb15a, Upf1, Lalba, Nat14, Lrrc59, Rpusd1, Polr1d, Patl1, Nxph3, Slc22a8, Slc25a34, Srsf7, Nudt18, Ntrk2, Srd5a2,
Adam10, Taldo1, Map3k14, Tril, Numbl, Pax2, Pccb, Pla2g4d, Tmem62, Lrfn1, F12, Huwe1, Rb1, Prr7, Bcan, Tfeb, Tinagl1, Sema3g, Spg7, Trpm6, Cnga4, Cep120, Slc13a2, Abcg8, Tnni1,
Gramd4, Daglb, Trmt5, Nrip3, Pmf1, Gpt2, Nnat, Rfng, Plxnb1, Ak3, Lrp4, Cct3, Rhbdf1, Cad, Sox15, Il2rb, Arih1, Cdc42ep3, Rho, Cftr, Rnasek, Trim63, Slc26a11, Pdlim4, Fxyd7,
Psmb11, Sdhaf1, Med14, Sstr3, Bcap31, Lypd6b, Nprl2, Repin1, Slc27a2, Ankrd6, Kcnq3, Serpinf1, P4ha2, Fam180a, Prkar1a, Pcdh8, Gata1, Med12, Klhdc7a, Cnn2, Syngr2, Ube2i, Lman1, Slc25a4, Ypel3,
Kcnmb4, Vpreb3, Tubgcp2, Med16, Trpv5, Arrdc1, Cyb5r3, Hgs, Aif1l, Gchfr, Gprc5c, Inpp5j, Actl6a, Snrnp200, Tmem42, Tbxa2r, Far1, Rab37, Rac1, Bcat1, Krtcap3, Gprin3, Hnf1a, Fbxw4, Creld2,
Odc1, Ubxn2a, Rassf7, Acvrl1, Nudt19, Naaladl1, Slc43a2, Atp6v1e2, Zbp1, Sftpd, Sin3a, Ctsw, Adhfe1, Pelo, Cyp11b1, Matn4, Tle3, Echdc2, Cpne8, Pim1, Klf13, Tmtc2, Paics, Adrb3, Stmn2,
Pdcd7, Adamts10, Vgf, Fam72a, Myh6, Glt1d1, Itm2a, Ssh2, Cdc42bpb, Tubg1, Dgkz, Rnase13, Grem2, Snap29, Vdac2, Lefty1, Dbp, Prkd2, Mtmr11, Lyrm4, Prima1, Kcnq1, Cdh23, Kif2a, Arpc1b,
Prkar2b, Sco2, Ubl5, Dlgap4, Snx33, Rybp, Atp1b1, Tnpo3, Pef1, Gosr2, Zfr, Ikbkb, Sec14l1, Megf10, Fbf1, Trim26, Fam20c, Ppp1r13b, Nasp, Adamts7, Smarca1, Ska1, Ube2z, Sigirr, Kremen1,
Mtfp1, Nacc2, Clps, Pcid2, Pla2g2d, Brms1, Duoxa1, Wsb2, Cadm2, Ubap2l, Pold4, Pik3r2, Dnmt3l, Ccdc69, Sfr1, Hspa12b, Cplx1, Slc35e1, Pfkfb4, Rabggta, Picalm, Bace1, Mapk1, Glb1l2, Ccdc28b,
Coro1b, Tnfsf10, Neu3, Igf2bp2, Ppy, Adamts17, Susd3, Gphn, Lactb2, Xpo1, Cep55, Mthfd1, Reep6, Utp18, Il12rb1, Epb41l1, Nup98, Vac14, Creg1, Bcorl1, Il2rg, Slc1a5, Astn1, Aff2, Txndc16,
Btg2, Dlgap1, Tmem79, Cldn3, Ripk3, Hipk1, Prr15l, Hmga1, Dnajb11, Sumo2, Setd3, Tomm6, Recql, Tsc22d4, Tmem82, Eya4, Fgf18, Senp5, Pard6a, Ece2, Ap1s2, Mrpl24, Slc19a3, Ryr2, Creld1,
Clmn, Hr, Smug1, Ahdc1, Lst1, Fxyd1, Tpi1, Coch, Slc19a2, Cntfr, Atat1, Rab6a, Gtpbp6, Elovl1, Flt3, Rragb, Pxdn, Clip1, Loxl1, Pdik1l, Wdr1, Etv4, Trappc6a, Tlr3, Pdcd4,
Pgbd5, Runx1t1, Fgf13, Rabepk, Map2k7, Lgi3, Epsti1, Dpyd, Slc25a17, Smc4, Il18bp, Taf9, Pbx4, Pfkfb1, Slc9a8, Slc4a4, Ggps1, Dnajc25, Prkg1, Lrch1, Lsr, Kazn, Sesn3, Dusp3, Ddx54,
Bach1, Wnt3, Kctd5, Gem, Actn1, Art1, Avpr2, Lhb, Fxyd4, Slit1, Fkbp2, Foxb2, Epn2, Dnajb12, Shd, Fbxo6, Nek6, Gjc2, Ppp6r1, Pias4, Mnd1, Lrg1, Ephb2, Nup54, Pdk4,
Gja3, Myh14, Abcb9, Zfand3, Trappc9, Adamts19, Pus3, Krt17, Cited1, Syt14, Mmp21, Sez6, Sox13, Tmem132e, Ptgfrn, Ralbp1, Celf6, Slc5a1, Tubal3, Tspyl4, Arhgef40, Efnb3, Arid5b, Eppk1, Lhx6,
Nhlrc4, St8sia1, Spats2l, Col2a1, Camk2a, Tmem223, Myg1, Ptgds, Matn3, Irf3, Kdr, Ppie, Por, Nudt16l1, Snrpd3, Arhgef19, Tjp1, Slc6a19, Cacna1b, Maged1, Arf1, Elf3, Pou5f1, Tmem121, Kcnc2,
Krtap6-1, Cimap1a, Plac8, Slc7a4, Mvp, Serpina9, Mfsd6l, Cnih2, Hoxa5, Itgb1, Ppp1r9a, Gpc1, Ldb1, Krt16, Ccdc88a, Arid3b, Ptgis, Pigx, Ndel1, Papln, Mknk2, Csf3, Copb1, Idh3a, Pde6d,
Cfd, Rarg, Ehd2, Fgfbp3, Cxcr1, Spry4, Cd109, Nav1, Atp6v1f, Rnf5, Lmnb1, Nsun3, Cd27, Grk5, S100a13, Cldn9, Astn2, Chd6, Rilp, Fez1, Slc35d2, Rae1, Prm1, Plekhm1, Hsbp1,
Aspn, Scarb1, Lrrc24, Lif, Atg9b, Puf60, Sgpl1, Ndufs1, Dnajc22, Ywhaz, Maoa, Nova2, Fpgs, Tpbg, Disc1, Rps6ka2, Sardh, Timm13, Atcay, Pnkd, Onecut3, Cd6, Krt76, Eef2k, Pold2,
Fam131b, Cacna1g, Mapk8ip3, Cela2a, Cyp26a1, Tspan33, Reep3, Mthfsd, Itih4, Tmem125, Cryzl1, Kcnj11, Csf2, Wfdc1, Mfsd2b, Igf2bp1, Napsa, Sack1h, Galnt7, Ada, Poln, Cd63, Gbx2, Map3k3, Entpd6,
Cdc37l1, Isca1, Fam168b, Ift46, Adprhl1, Adarb1, Gng13, Frmd5, Txnl1, Mag, Zc3h12a, Gckr, Pdgfrb, Insig2, Cdc42ep2, Unc93b1, Rpusd4, Aspdh, Rfx2, Ogg1, Tmem67, Ube2v1, Psca, Clcf1, Ggt5,
Ndufb6, Rpl30, Pou2f3, Six4, Stub1, Me2, Plau, Pcp2, Dbx1, Zbtb32, Capn5, Ccr6, Fzd5, Fbxw8, Cadps2, Tyk2, Eif3g, Atxn1, Syt13, Lsp1, Agbl5, Wwc1, Tnnt3, Eif3i, Sh2d4b,
Zmynd8, Ifit1, Irf1, Ror1, Tssk2, Il16, Glrx, Snx31, Vill, Rbm38, Klhl32, Adcy4, Tubb2b, Sash3, Grwd1, Yipf1, Psmd5, Tcf7, Slc44a4, Cdv3, Col4a2, Il10ra, Kcnj16, Elmo2, Creg2,
Ubac2, Lyl1, Foxj1, Rasl10a, Pfkp, Tnfaip8l3, Bnip3l, Trip12, Ddx6, Itpk1, Prss22, Hmga2, Slc8a2, Pik3r3, Il20rb, Rhot2, Sec16a, Pax6, Wdr24, Mcam, Rcn3, Mpg, Ipo4, Kdelr1, Tsnaxip1,
Zdhhc14, Lin7b, Gaa, Vps39, Scnn1b, Litaf, Art4, Ttc39a, Lcat, Slc30a1, Diras1, Thsd4, Pou6f1, Erf, Crip2, Lss, Ctdsp1, Tmem229b, Atg2a, F2r, Ubl3, Sdsl, Mipep, Pou4f3, Cd22,
Cox19, Ddx17, Immt, Lysmd4, Wdr91, Npas1, Wnt10b, Fancb, Hoxa6, Fchsd2, Srek1ip1, Dctn5, Otx1, Dnajc6, Sdr9c7, Fzr1, Nefl, Azi2, Ltc4s, Pnpla1, Appbp2, Rnf215, Cpz, P2ry4, Lim2,
Dpagt1, Gpt, Vipr2, Nvl, Klhl18, Dnajb8, Pofut2, Calm1, Btbd3, Shkbp1, Tada2a, Adamtsl2, Tacc3, Ssx2ip, Zscan20, Ubr1, Prrc2b, Dmwd, Arhgap6, Mblac2, Pknox1, Tbc1d24, Hspa12a, Paqr8, Rims1, Ncln,
Kcne2, Ncan, Ltbp1, Btn2a2, Gsx2, Alg1, Dpys, Pkp3, Vkorc1l1, Tacr3, Rabep2, Irx3, Foxa3, Tagln2, Reep4, Lig1, Zbtb48, Xpr1, Agap2, Ppp1r16a, Sirt5, Klhl36, Heatr1, Pnma1, Adra2c,
Tox3, Mcat, Cdc42ep4, Ptpn14, Ccs, Zbtb16, Cdh22, Ccl17, Dph2, Rnf139, Zfpm1, Rasa4, Txndc17, Muc5b, Igfbp4, Tjap1, Ifi35, Fbxo25, Padi1, Nt5e, Gnptab, Pdgfb, Ms4a1, Arhgef10l, N4bp2l2,
Hsph1, Spink8, Kcnk6, Acsf2, Bax, Slc15a3, Pid1, Ecel1, Nae1, Amotl2, Pax5, Sf3b2, Wnt11, St3gal1, Agrn, Xkr9, Chmp2a, Htr3a, Acsl6, Frzb, Rilpl2, Ghrl, Syt5, Ubtf, Gabrb3,
Inpp5f, Arfgap3, Rassf8, Ushbp1, Tradd, Pax4, Fam120c, S1pr4, Lrrc8d, Hsp90b1, Nedd4, Ms4a10, Slc7a2, Slc7a3, Slc9d1, Gnb4, Snrnp35, Gpr45, Tdrd3, Tmem14a, Rrp36, Apc2, Slc20a1, Sh3yl1, Myl6b, Tnfrsf13c,
Bri3bp, Stambp, Chic2, Ccdc106, Pias2, Actb, Slc30a5, Oplah, Prkaca, Socs1, Batf3, Sytl3, Thbs3, Cwh43, Klc3, Guca2b, Coasy, Sox7, C1qtnf9, Ppp2r2d, Capn10, Hsf4, Trip6, Ptger3, Hoxd9,
Sack1a, Ppp1r9b, Ppil3, Coq2, Nfatc4, Hoxb4, Ranbp1, Slc44a1, Snrnp25, Kcnk7, Tmem126b, Syt8, Tfap2e, Celsr3, Kcnma1, Dusp28, Eps8l3, Stx12, Sirt1, Col23a1, Soat2, Twsg1, Eln, Gmppa, Lyrm2,
Bcl11b, Pstpip1, Spag11b, Gfi1, Npr3, Klf15, Crtc3, Hfm1, Cmpk2, Emp1, Skap1, Vcl, Myl6, Tbata, Grpr, Coro1a, Emx2, Gsn, Nell2, Arhgdia, Nop2, Snai1, Inf2, Emilin3, Muc1,
Rps6kb2, Fbxl18, Ap1s1, Capn12, Slc26a9, Phf19, Ints6, Fgf1, Nrsn1, Rpl18a, Dap, Tnfrsf14, Smndc1, Nudt8, Mfsd6, Efna1, Loxl2, Fscn2, Rras2, Akt1s1, Scrn2, Zmat3, Adi1, Nags, Plekhf2,
Otof, Slc35a2, Ntsr1, Sctr, Dicer1, Neurog1, Nfkb2, Erc1, Ces5a, Scamp1, Il4i1, Ptgr1, Rusc1, Hoxa13, Akap1, Sec61g, Itga5, Krt31, Dbt, Nrn1, Ctbp2, Sit1, Cldn19, Pcdh12, Smyd5,
Cpne9, Xpnpep2, Slc1a7, Dgcr2, Svil, Slc28a1, Sh3tc2, Baiap2, Yif1a, Stard6, Ifngr2, Rundc3a, Maf, Snx30, Mrpl52, Stk25, Crybb2, Ftcd, Syn1, Fitm1, Npff, Ezh2, Gpr37l1, Phf13, Hhex,
Nr4a1, Ptger2, Krt1, Wdr11, Lrrc55, Thpo, Tcf25, Trim3, Vgll2, Cgrrf1
